GO term: negative regulation of Wnt-Frizzled-LRP5/6 complex assembly
Species: Mus musculus
Database: Gene Ontology annotations
Description: Any process that stops, prevents or reduces the frequency, rate or extent of Wnt-Frizzled-LRP5/6 complex assembly.
Identifier: GO:1904723
Synonyms: down regulation of Frizzled-LRP5/6 complex assembly; down regulation of Wnt-FZD-LRP5/6 trimeric complex assembly; down regulation of Wnt-FZD-LRP5/6 trimeric complex formation; down-regulation of Frizzled-LRP5/6 complex assembly; down-regulation of Wnt-FZD-LRP5/6 trimeric complex assembly; down-regulation of Wnt-FZD-LRP5/6 trimeric complex formation
Parent terms: is a negative regulation of protein-containing complex assembly; is a regulation of Wnt-Frizzled-LRP5/6 complex assembly
Regulates: negatively regulates Wnt-Frizzled-LRP5/6 complex assembly
Aspect: biological process
Evidence codes: IEA electronic annotation; ISO sequence orthology; TAS traceable author statement

Genes annotated directly (1):
- Dkk1 (dickkopf WNT signaling pathway inhibitor 1): involved in, TAS (part of negative regulation of canonical Wnt signaling pathway) PMID:25318560; IEA; ISO
